Gene list: Decanoyl-CoA
Species: Homo sapiens
Database: Harmonizome dataset MW Enzyme Metabolite Associations
Link: https://www.kegg.jp/entry/C05274
Set type: metabolite
Association: protein-metabolite associations from low-throughput or high-throughput metabolomics studies
Measurement: association by data aggregation

Genes (7):
ACADM, ACAA2, ACADL, HADHB, MECR, ACAA1, ACOX3
